Organism: Homo sapiens
Source: DISEASES (Jensen lab), knowledge channel; confidence from 1 to 5

Genes annotated directly (3):
- FGF10 (fibroblast growth factor 10): confidence 4, UniProtKB-KW
- FGFR3 (fibroblast growth factor receptor 3): confidence 4, UniProtKB-KW
- FGFR2 (fibroblast growth factor receptor 2): confidence 4, UniProtKB-KW

Term: lacrimoauriculodentodigital syndrome 1
A syndrome that has material basis in heterozygous mutation in the tyrosine kinase domain of the FGFR2 gene on chromosome 10q26 and that is characterized by autosomal dominant inheritance of abnormalities affecting the lacrimal and salivary glands and ducts, ears, teeth and fingers and toes.
Identifier: DOID:0050331
Synonyms: Lacrimo-auriculo-dento-digital syndrome 1; LADD1; LADD Syndrome 1
Parent terms: is a autosomal dominant disease; is a LADD syndrome
